Organism: Homo sapiens
Source: Enrichr library Rummagene transcription factors
Set type: gene sets mined from supplementary tables of open-access papers
Resource: https://rummagene.com/

Genes (19):
PYHIN1, STMN2, SELENOP, PLPP3, PGK1, RGCC, RUNX2, APOE, COMP, INHBA, STC1, PTGFR, EIF4A1, MNDA, PWP1, MMP13, WSB1, IQGAP1, OLFML2B

Set: PMC4506435-13018 2015 Article 236.pdf-2-MAFB MAFB
Study: PMC4506435
